Organism: Homo sapiens
Source: DisGeNET, all sources
Class: Disease or Syndrome

Score 0.3 or more (7):
- CCND2 (cyclin D2)
- THAS (thoracoabdominal syndrome)
- SIN3A (SIN3 transcription regulator family member A)
- HYDIN (HYDIN axonemal central pair apparatus protein)
- IFT122 (intraflagellar transport 122)
- CCDC88C (coiled-coil and HOOK domain protein 88C)
- CRPPA (CDP-L-ribitol pyrophosphorylase A)

Score 0.1 to 0.3 (13):
- MPDZ (multiple PDZ domain crumbs cell polarity complex component)
- DNMT3B (DNA methyltransferase 3 beta)
- FBN1 (fibrillin 1)
- MTOR (mechanistic target of rapamycin kinase)
- HELLS (helicase, lymphoid specific)
- P4HB (prolyl 4-hydroxylase subunit beta)
- PTEN (phosphatase and tensin homolog)
- SKI (SKI proto-oncogene)
- SLC2A1 (solute carrier family 2 member 1)
- ZBTB24 (zinc finger and BTB domain containing 24)
- SEC24D (SEC24 homolog D, COPII component)
- DNAI1 (dynein axonemal intermediate chain 1)
- CDCA7 (cell division cycle associated 7)

Score below 0.1, mostly text-mined (6):
CSF2, LAMC2, AQP1, PLAU, PTPN13, NHERF1

Disease: Communicating Hydrocephalus
UMLS: C0009451
